Organism: Homo sapiens
Source: ChEA3 tissue library, innate immunity
Content: genes co-expressed with the factor in samples of this tissue

Co-expressed genes (300):
MBNL1, WAPL, USP15, POLK, IQGAP1, PTPRC, ATP11B, DOCK8, SCAF11, USP25, TRAPPC10, EFCAB14, MORC3, TRAPPC8, CNOT1, SMCR8, DOCK11, RASSF3, INO80, WASHC4, SETX, ASXL2, DOCK2, BNIP2, XRN2,
AFF1, TRIP12, ZNF800, COPB1, C5orf22, DISC1, VAMP7, RIC1, VPS54, IQGAP2, PARP4, EFR3A, SLC10A7, AL109923.1, PLCL2, PATL1, PLEKHA2, NCOA3, MOB1A, ROCK1, AQR, NUP98, FAM91A1, DNAJC13, AP3B1,
TAOK3, ZNF805, NOTCH2, ACAP2, PTBP3, UTRN, RICTOR, AFTPH, ZNF736, SEC23B, PRKAA1, DMXL1, RPS6KA3, ATP10D, SPOPL, CD46, NBPF10, SEC31A, TFEC, TRAM1, RNF6, TM9SF2, CHUK, SAMHD1, SRGAP2D,
PHACTR2, SKAP2, NEK7, BRCA2, SCYL2, SEC23IP, CEP350, IKZF1, KDM5A, PHF8, AMMECR1, ADCY7, TLDC2, AC084219.2, MIS18BP1, CARD6, BLTP3B, SAMD9, NCOA2, SPTY2D1, UBR2, ZNF100, CASP8, TMF1, MTRR,
STAT6, NIN, TPP2, ARFGEF2, TPM3, RP2, RP11-717K11.2, SPRTN, IDE, MTMR6, QTRT2, MICB, SP3, MR1, KLF13, RP11-438J1.1, SLFN12, SGK3, SH2B3, NBPF26, IRAK4, SLFN11, KHNYN, CEP192, ELF4,
FYB1, NUP153, NCOA4, OSBPL11, WASHC5, VCPIP1, IFI16, MAP3K1, NSUN3, UBXN4, FAM13B, ZNF137P, CLINT1, PIK3R4, LRRFIP1, ATXN1L, DHX8, B2M, GOLGA8H, BZW1P2, ADAR, DDI2, RNF169, FAM114A2, LGALS8,
ASB7, TRAPPC11, ATP11C, TMED5, MAN1A1, SEC24D, ANO6, TRIM34, RECQL, STX17, ATF6, ZFC3H1, ZBTB33, VTI1A, WDR7, NRIP1, LYN, TOR1AIP1, UHMK1, CAST, NCKAP1L, DENND4A, TRIM38, USO1, ENOX2,
LCP1, UBE2D3, PIAS1, ZNF655, PPP1R3D, SLC25A24, MLH1, TASOR2, JAK2, WAC, LRRC8D, CRYBG1, C21orf91, MCM9, MON2, TRIM14, UBE3C, ZDHHC5, FMC1-LUC7L2, SDAD1, CDC73, NUFIP2, MED23, BTN3A3, WBP11,
BIRC6, CAPZA1, ERAP1, CALCOCO2, UFL1, PAPOLA, SAMD9L, TACC1, TENT5A, TAB2, TGS1, DEK, BTK, ACTR3, RNF111, PRDM4, VRK2, RP11-244H3.4, ITCH, RNFT1, RP11-463D19.2, GNA13, DTX3L, MBNL3, OTULIN,
ADAT1, MTOR, NSMAF, BLTP3A, GALNT7, DPP8, TASL, PIKFYVE, ZNF782, DMXL2, MYD88, GALNT3, SMG8, NSF, INVS, ATXN7, FLI1, SP100, ARHGEF6, CMTM6, ANKHD1-EIF4EBP3, SLC71A2, RP11-488L18.4, AP4E1, MAP3K5,
QRICH1, SPTLC2, STK38, SACM1L, RELCH, CPT1A, MBP, MANEA, SSR1, XRN1, USP32, DIAPH2, FOXN2, RP11-449H3.3, PIK3AP1, ZEB2, TRIM22, TUT7, SHOC2, STAT2, TMX1, TGOLN2, CDC14A, PIBF1, ATR,
PRPS1P2, COG2, PARP9, FMN1, FBXO33, CNOT6L, AKNA, C9orf72, NMI, ABHD3, TBK1, GNL3L, FAM120A, HEATR6, JAK1, SYNJ1, DIAPH1, HBP1, AHR, ZCCHC2, PTER, SPG11, BAZ1A, FYTTD1, SLC30A6

Transcription factor: ELF1 (E74 like ETS transcription factor 1)
